Organism: Homo sapiens
Source: miEAA, miRPathDB GO Molecular function mature

microRNAs (3):
hsa-miR-2681-5p hsa-miR-27a-3p hsa-miR-489-3p

microRNA set: LBD domain binding
